NONMMUG008946
Mus musculus, miEAA, NPInter mature

microRNAs (39):
- mmu-miR-1192
- mmu-miR-129-2-3p
- mmu-miR-141-3p
- mmu-miR-181a-5p
- mmu-miR-181b-5p
- mmu-miR-181c-5p
- mmu-miR-181d-5p
- mmu-miR-190a-5p
- mmu-miR-190b-5p
- mmu-miR-1a-3p
- mmu-miR-200a-3p
- mmu-miR-205-5p
- mmu-miR-206-3p
- mmu-miR-24-3p
- mmu-miR-30a-5p
- mmu-miR-30b-5p
- mmu-miR-30c-5p
- mmu-miR-30d-5p
- mmu-miR-30e-5p
- mmu-miR-342-3p
- mmu-miR-344d-3p
- mmu-miR-344e-3p
- mmu-miR-377-3p
- mmu-miR-379-5p
- mmu-miR-384-3p
- mmu-miR-410-3p
- mmu-miR-411-3p
- mmu-miR-452-3p
- mmu-miR-489-3p
- mmu-miR-490-3p
- mmu-miR-495-3p
- mmu-miR-5124b
- mmu-miR-5127
- mmu-miR-5129-3p
- mmu-miR-532-5p
- mmu-miR-6382
- mmu-miR-7a-5p
- mmu-miR-7b-5p
- mmu-miR-876-5p
